# CDP-glycerol glycerophosphotransferase activity

Organism: Pseudomonas aeruginosa PAO1
Source: Gene Ontology annotations
Aspect: molecular function
Evidence codes: IEA electronic annotation

Catalysis of the reaction: glycerophosphate(n) + CDP-glycerol = glycerophosphate(n+1) + CMP.

Genes annotated directly (1):
- fgtA (flagellar glycosyl transferase FgtA): enables, IEA

Identifier: GO:0047355
Parent terms: is a phosphotransferase activity, for other substituted phosphate groups
